Gene group: Non-nmda ionotropic glutamate receptors - glurii neuromuscular junction-subtype (GLURII)
Species: Drosophila melanogaster
Database: FlyBase gene groups
Identifier: FBgg0000570
Parent terms: subgroup of Ionotropic glutamate receptors (IGLUR); subgroup of Calcium channel subunits (CAC)

Members (5):
GluRIIA, GluRIIB, GluRIIC, GluRIID, GluRIIE
